GO term: peroxisome membrane biogenesis
Species: Rattus norvegicus
Database: Gene Ontology annotations
Description: The process in which a peroxisome membrane is synthesized, aggregates, and bonds together.
Identifier: GO:0016557
Parent terms: is a membrane biogenesis; part of peroxisome organization
Aspect: biological process
Evidence codes: IDA direct assay; IEA electronic annotation; ISO sequence orthology

Genes annotated directly (4):
- Pex11a (peroxisomal biogenesis factor 11 alpha): involved in, IDA PMID:9548716
- Pex16 (peroxisomal biogenesis factor 16): involved in, IEA; ISO
- Pex19 (peroxisomal biogenesis factor 19): involved in, ISO
- Pex3 (peroxisomal biogenesis factor 3): involved in, IDA PMID:10848631
